Organism: Mus musculus
Source: miEAA, miRWalk GO mature

microRNAs (12):
- mmu-miR-362-5p
- mmu-miR-124-3p
- mmu-miR-181a-5p
- mmu-let-7b-5p
- mmu-miR-15a-5p
- mmu-miR-758-3p
- mmu-miR-16-5p
- mmu-miR-206-3p
- mmu-miR-122-5p
- mmu-miR-449a-5p
- mmu-miR-195a-5p
- mmu-miR-340-5p

microRNA set: GO2000045 regulation of g1 s transition of mitotic cell cycle
